Organism: Homo sapiens
Source: Enrichr library Jensen DISEASES
Set type: genes associated with a disease
Resource: http://diseases.jensenlab.org/

Genes (52):
- ABI2 (abl interactor 2)
- AP3B2 (adaptor related protein complex 3 subunit beta 2)
- APOB (apolipoprotein B)
- APOC1 (apolipoprotein C1)
- BARHL2 (BarH like homeobox 2)
- CARINH (colitis associated IRF1 antisense regulator of intestinal homeostasis)
- CBS (cystathionine beta-synthase)
- CD300LF (CD300 molecule like family member f)
- CDK14 (cyclin dependent kinase 14)
- CELSR2 (cadherin EGF LAG seven-pass G-type receptor 2)
- CETP (cholesteryl ester transfer protein)
- COL4A1 (collagen type IV alpha 1 chain)
- CPS1 (carbamoyl-phosphate synthase 1)
- DCHS2 (dachsous cadherin-related 2)
- DNAH5 (dynein axonemal heavy chain 5)
- FGA (fibrinogen alpha chain)
- FGB (fibrinogen beta chain)
- FGG (fibrinogen gamma chain)
- GCKR (glucokinase regulator)
- ICAM1 (intercellular adhesion molecule 1)
- IL6R (interleukin 6 receptor)
- KCNV2 (potassium voltage-gated channel modifier subfamily V member 2)
- LDLR (low density lipoprotein receptor)
- LPA (lipoprotein(a))
- MMP3 (matrix metallopeptidase 3)
- MS4A4E (membrane spanning 4-domains A4E)
- MTHFR (methylenetetrahydrofolate reductase)
- NLRP3 (NLR family pyrin domain containing 3)
- NUMB (NUMB endocytic adaptor protein)
- PCCB (propionyl-CoA carboxylase subunit beta)
- PCSK2 (proprotein convertase subtilisin/kexin type 2)
- PDGFD (platelet derived growth factor D)
- PLA2G7 (phospholipase A2 group VII)
- PLG (plasminogen)
- PLRG1 (pleiotropic regulator 1)
- PPARGC1A (PPARG coactivator 1 alpha)
- PSRC1 (proline and serine rich coiled-coil 1)
- RAB37 (RAB37, member RAS oncogene family)
- RAPH1 (Ras association (RalGDS/AF-6) and pleckstrin homology domains 1)
- RNF157 (ring finger protein 157)
- RNF213 (ring finger protein 213)
- SCARB1 (scavenger receptor class B member 1)
- SELP (selectin P)
- SHLD1 (shieldin complex subunit 1)
- SLC22A3 (solute carrier family 22 member 3)
- SLC22A4 (solute carrier family 22 member 4)
- SLC24A3 (solute carrier family 24 member 3)
- UTP20 (UTP20 small subunit processome component)
- VMP1 (vacuole membrane protein 1)
- WDFY4 (WDFY family member 4)
- ZFPM2 (zinc finger protein, FOG family member 2)
- ZPR1 (ZPR1 zinc finger)

Gene list: Atherosclerosis
